Set: GOBP_REGULATION_OF_FAT_CELL_PROLIFERATION
Species: Homo sapiens
Database: MSigDB 2026.2.Hs, GO biological process
Description: regulation of fat cell proliferation
Exact source: GO:0070344

Members (12):
E2F1, E2F3, FTO, IL6, IL6R, IL6ST, OVOL2, PER2, PID1, TFDP1, TREM2, VSTM2A
